# H2R.ap

Organism: Caenorhabditis elegans
Source: Alliance of Genome Resources curated wild-type expression

Posterior daughter cell of H2R.a, fuses into postembryonic large hypodermal syncytium hyp7.

Genes expressed here (1):
- lon-3 (Cuticle collagen lon-3): (Nematoda Life Stage, in situ reporter) PMID:12019225

Identifier: WBbt:0004635
Parent terms: is a hyp7 precursor cell
